# Thyroid Neoplasms

Organism: Homo sapiens
Source: Harmonizome dataset HuGE Navigator Gene-Phenotype Associations
Set type: phenotype
Association: gene-phenotype associations by automated GWAS curation
Measurement: genetic association by text-mining

Genes (352):
UGT1A9, ATG5, THRA, SPP1, SDHB, KIT, HLA-DQA1, UGT1A5, IKBKB, IL31RA, TSHB, IL22RA1, MAP3K12, TP53, SPAG17, VEGFA, HUS1, KCNIP3, VTN, TLR6, AMH, TCF12, TSPAN31, DIO2, IL6ST,
SULT1E1, IGF1R, CYP26B1, HSD3B2, ITGA1, FTO, PTCSC3, HRAS, CYP1A1, EGFR, HSD17B3, CCR5, CYP11B2, SULT1A2, LIG4, SDHD, AKT2, THADA, DHX35, MIR499A, AKR1C1, UGT1A1, BAK1, INHA, AKR1C2,
TXNRD2, SIAH2, SERPINA5, HLA-G, UGT1A7, RASA1, CASP8, PPARG, FGFR1, UGT1A4, TLR10, RAP1A, CDK7, CGA, ANXA7, XRCC4, CDYL, RAD52, TRHR, EP300, TERF1, RASAL1, SULF1, INHBB, ITGB1,
IGFBP3, ATM, IL21, DUOX1, IGF1, TRIP12, DNAJC9, ARRB2, DAZL, MIR27A, CYP21A2, PTHLH, ERCC5, TNF, SRGAP1, TRAF6, S100A10, FN1, ITGB2, KRAS, TYK2, CYP11A1, RAP1B, MSH3, LGALS3,
MTHFR, ITGA3, NAT2, ACR, GFRA1, TERF2, SNAPC4, WDR3, LGALS3BP, HSD17B4, INSR, PRLH, PARP1, IL32, AKR1D1, ACHE, FZD6, PLAT, ERBB2, CYP1B1, IFNAR1, CDKN2A, SDHC, NCOR2, STAT3,
GH1, OGG1, AKT3, ERCC1, PIK3CA, ERO1B, POLM, WWOX, ATG16L1, CYP17A1, MUTYH, MSS51, PLAU, PMS2, CXCR4, CDKN2C, MMP7, XRCC3, ARNT, SRD5A2, HLA-B, ARSB, IL18, ERCC6, POT1,
CYP2D6, IL3RA, UGT1A8, GNRH2, GNB3, TG, GSTT1, HSD3B1, BIRC5, VDR, CYP2R1, SMAD7, TERC, IL1B, PRLHR, HAO2, XRCC1, TPO, BCL2, ESR2, IMMP2L, PDPK1, SNX19, IL6, SRD5A1,
FSHB, RTN3, SLC26A4, HDAC4, FHIT, RAD51, STK17B, CYP24A1, CYP27B1, CHEK2, HSD11B1, STAT2, CCNH, NRAS, CDK4, CASC8, SHBG, MIR196A2, RET, HSD17B2, AURKA, PLA2R1, TERT, MYC, CARD9,
IRAK1, CYP3A7, FAS, TINF2, UGT2B11, MIR1468, CYP19A1, STK17A, BRCA1, CCDC6, HLA-C, NCOA4, SPATA13, IL22, CDK6, ABCB1, GREB1, UGT1A3, UGT1A6, GSTO1, SHH, NR1I2, ITPR1, XRCC2, GPX3,
PTEN, ALOX12, LGALS1, GNRH1, DIRC3, NCOA3, MIR146A, PRKAR1A, UCP1, VWF, MC1R, NKX2-1, MAPK1, TSHR, XAF1, GFRA3, GSTM1, COMT, RAF1, AR, FAF1, STAR, GFRA2, NQO2, JAK1,
NRG1, ELOA, INSL3, BRAF, SULT1B1, AKR1C3, CYP7B1, FGFR4, NTRK1, PTCH1, WT1, PDGFRA, HLA-DRB1, GHR, MTF1, UGT1A10, CDKN1B, CASP9, SMAD4, IL10, CCL5, GNRHR, TNFRSF11B, RHOG, RARRES1,
ALKBH3, IRS2, SMO, LHCGR, AKT1, TPP1, P2RX7, PDGFRB, DIO1, CYP3A4, ERCC2, IL11RA, DMRT1, APEX1, GSK3B, UGT2B7, CSGALNACT1, CTHRC1, MIR149, PTPRJ, RXFP2, AKR1C4, BAD, IRS1, HLA-DQB1,
ADGRV1, NAT1, PRKDC, PGR, CSF2, SLC5A8, STK11, PRL, SULF2, NQO1, RAD23B, FOXE1, HLA-A, VEGFD, STAT1, ERCC4, PPP3CB, LHB, CYP1A2, IGFBP1, IL3, MATN2, TRIP11, SULT1A1, XPC,
AIP, FASLG, SRC, IL1R1, CYP11B1, MLH1, CDKN2B, ITPR3, XRCC5, IDH1, TLR1, GSTP1, PTH1R, ESR1, MED13, NBN, MDM2, IL1A, CYP3A5, PAX8, JAK2, CDH1, HSD17B1, PRLR, JAK3,
KLLN, DACT3
